Organism: Homo sapiens
Source: ChEA3 tissue library, upper GI
Content: genes co-expressed with the factor in samples of this tissue

Co-expressed genes (300):
OR5AR1, OR8B9P, RP11-61F5.1, RP5-1097F14.1, CCDC63, RP11-72M10.5, AC008850.3, RP11-388E23.4, THAP12P5, FBXO47, TRPC7, RP11-307L3.2, RP11-59D5__B.3, POU5F1P6, RP11-472B18.1, UBE2V2P2, KRT18P50, NHLH1, DCSTAMP, FAM186B, RP11-219I21.1, SIGLEC5, RBP3, LHX8, CDC27P3,
RP4-682E18.1, HSPA9P1, RP11-19N8.2, NBPF13P, IL13RA2, TPTE, RNF212B, TOPORSLP, CNTNAP3P5, RP11-34P1.1, HSPD1P9, LIMS4, ANKRD33, TAS2R13, AC019109.1, AMBN, TAS2R63P, RPS18P1, PRM3, FAM178B, RP4-796I17.5, SULT6B1, FOXC2, GABRA2, ALOX15,
RGS6, NDP, OR7A17, RBMXP4, FCER1A, AKR1C4, EPCIP, GGTLC2, P4HA2, SBK1, RNF182, TBX1, MYH15, CTC-398G3.2, RPL7AP11, ALKAL1, ATP6V1B1, BORCS8, PIPSL, OR7E37P, SMPD4P1, PRRT3, RP5-1022E24.6, TMEM176A, H2AC10P,
AC105399.2, TRIM15, LPL, SLC6A16, OR9N1P, CCDC110, KCNK6, RP11-715J22.1, RP11-459D22.1, TNFRSF13B, NR2E1, SLC35G1, ST13P15, KANK3, RP11-690G19.4, CHMP5, ERCC6L, FBXL2, CARD10, OPRK1, FRG1GP, RCC2P4, ROPN1B, CALB2, KCNK2,
ZNF585B, RP11-162G10.1, TAF5, FLRT2, NUPR1, AC008155.1, CNGB3, POU2AF1, HLA-V, DIPK1C, HABP2, LEMD1, GBA1LP, MT-ATP8, HLA-F, C10orf53, SLC17A4, COQ10B, GLRA3, TCEAL6, KCNJ5, RPL23AP93, INTS13, GRIN2D, ANO3,
BTBD19, PPP4R4, IRAK1BP1, HLA-L, RIMS2, PLEKHB1, AC013439.4, AC073065.3, GPX6, CD300E, UBTFL11, ABCA11P, PARD3B, CCNA1, DIO3, SIM1, NFATC2, RP11-490K7.1, DTWD2, ZNF596, SNX27, MROH7, RP11-455G16.1, NIPSNAP1, HRG,
KRABD5, TP73, POU3F4, GAD2, PBX2, HOXD9, TCP11L2, RNF141, C1orf162, PCDH11X, EMB, KASH5, LST1, LZTFL1, RPL9P18, ABHD17B, SPATA24, CYP11A1, PLCXD3, PARP11, EFCAB12, ZNF217, MTHFSD, PAQR3, AKAP19,
METTL8, JMJD7-PLA2G4B, RB1CC1, TPTE2P6, CDV3P1, ALPL, PM20D2, HCN4, TCERG1L, CLEC2B, RASGEF1A, RAP1A, UGT1A8, BHMT2, INSL4, RP11-12A20.7, RP11-577H5.1, RP11-693N9.2, KCNJ6, C14orf119, OR8B5P, AP1S2, TIMM44, RNF125, DOP1A,
PRKCB, DNAJC17, GTF2E1, EEF1GP2, FCMR, CYP4F3, RIOK2, DNAAF4, OR7E162P, RP11-574M7.2, ZNF668, RCVRN, NBEAP1, SELE, SFR1, ERCC6, EIF2B3, PDZRN4, RTL5, CELP, RSPH9, CSTL1, NECAB1, FCF1, TIGIT,
KAT14, BCL11A, HUNK, DDX59, MICU3, RP11-128B16.5, EYS, SAMD12, ELMOD1, EBAG9, LKAAEAR1, AC138517.6, PDP2, AK3, PSMG3, RP11-814E24.1, AC000095.12, FER, C10orf67, COG6, RASSF1, CCDC82, PPIAL4G, PCSK7, FMO6P,
RLIM, VPS72, ZKSCAN3, NEK10, XKR6, EVI5, PRKAR2A, ARHGAP20, ZIC1, CCNY, CD180, RAB33B, FILIP1, CATSPER2, BCL6B, DRC10, HNRNPA3, LCA5L, RPS24P8, CCNYL2, SHD, TMEM132E, MLH3, MT-ND6, EBF1,
ANKRD24, PRR27, LSM14A, LDLRAD2, RBMY2FP, GINS4, SH2D1A, HOXC5, LMX1B, NAF1, SLC66A2, LSG1, NGEF, AP3M2, HBD, PGPEP1, IBSP, CETN2, GTPBP4, KDF1, KIAA0232, PPP3CA, LIMS2, C1DP1, RP11-87C12.2

Transcription factor: NEUROG1 (neurogenin 1)
